Organism: Homo sapiens
Source: Harmonizome dataset DISEASES Text-mining Gene-Disease Association Evidence Scores
Set type: disease
Association: gene-disease associations from automated text-mining of biomedical literature
Measurement: association by text-mining

Genes (101):
- SHBG (sex hormone binding globulin)
- SULT2A1 (sulfotransferase family 2A member 1)
- INS (insulin)
- GNRH1 (gonadotropin releasing hormone 1)
- POMC (proopiomelanocortin)
- CYP21A2 (cytochrome P450 family 21 subfamily A member 2)
- AMH (anti-Mullerian hormone)
- HSD3B1 (hydroxy-delta-5-steroid dehydrogenase, 3 beta- and steroid delta-isomerase 1)
- INSR (insulin receptor)
- IGFBP1 (insulin like growth factor binding protein 1)
- IGF1 (insulin like growth factor 1)
- LEP (leptin)
- AR (androgen receptor)
- HSD3B2 (hydroxy-delta-5-steroid dehydrogenase, 3 beta- and steroid delta-isomerase 2)
- PRL (prolactin)
- H6PD (hexose-6-phosphate dehydrogenase/glucose 1-dehydrogenase)
- INSL3 (insulin like 3)
- CYP11B1 (cytochrome P450 family 11 subfamily B member 1)
- FSHR (follicle stimulating hormone receptor)
- IGFBP3 (insulin like growth factor binding protein 3)
- CRP (C-reactive protein)
- NAMPT (nicotinamide phosphoribosyltransferase)
- PPARG (peroxisome proliferator activated receptor gamma)
- HSD17B13 (hydroxysteroid 17-beta dehydrogenase 13)
- HSD11B1 (hydroxysteroid 11-beta dehydrogenase 1)
- NR3C1 (nuclear receptor subfamily 3 group C member 1)
- CYP17A1 (cytochrome P450 family 17 subfamily A member 1)
- LHCGR (luteinizing hormone/choriogonadotropin receptor)
- CAPN10 (calpain 10)
- DENND1A (DENN domain containing 1A)
- IRS1 (insulin receptor substrate 1)
- STAR (steroidogenic acute regulatory protein)
- ABI3 (ABI family member 3)
- SRD5A1 (steroid 5 alpha-reductase 1)
- SRD5A2 (steroid 5 alpha-reductase 2)
- AGPAT2 (1-acylglycerol-3-phosphate O-acyltransferase 2)
- THADA (THADA armadillo repeat containing)
- SORBS1 (sorbin and SH3 domain containing 1)
- GHRH (growth hormone releasing hormone)
- UGT2B28 (UDP glucuronosyltransferase family 2 member B28)
- FBN3 (fibrillin 3)
- BSCL2 (BSCL2 lipid droplet biogenesis associated, seipin)
- SERPINE1 (serpin family E member 1)
- CRH (corticotropin releasing hormone)
- FST (follistatin)
- RETN (resistin)
- RBP4 (retinol binding protein 4)
- ALG6 (ALG6 alpha-1,3-glucosyltransferase)
- GDF9 (growth differentiation factor 9)
- GPR83 (G protein-coupled receptor 83)
- RAD54B (RAD54 homolog B)
- GHRL (ghrelin and obestatin prepropeptide)
- NOC2L (NOC2 like nucleolar associated transcriptional repressor)
- IL6 (interleukin 6)
- COG2 (component of oligomeric golgi complex 2)
- LMNA (lamin A/C)
- APOB (apolipoprotein B)
- CYP19A1 (cytochrome P450 family 19 subfamily A member 1)
- SPAG11A (sperm associated antigen 11A)
- UCP2 (uncoupling protein 2)
- ADRB3 (adrenoceptor beta 3)
- PPP1R12A (protein phosphatase 1 regulatory subunit 12A)
- MC4R (melanocortin 4 receptor)
- CST1 (cystatin SN)
- STXBP3 (syntaxin binding protein 3)
- SPAG11B (sperm associated antigen 11B)
- HSD17B1P1 (hydroxysteroid 17-beta dehydrogenase 1 pseudogene 1)
- TBC1D4 (TBC1 domain family member 4)
- FTO (FTO alpha-ketoglutarate dependent dioxygenase)
- ANLN (anillin, actin binding protein)
- KLF15 (KLF transcription factor 15)
- ECI1 (enoyl-CoA delta isomerase 1)
- PAPSS2 (3'-phosphoadenosine 5'-phosphosulfate synthase 2)
- PEA15 (proliferation and apoptosis adaptor protein 15)
- FOXJ2 (forkhead box J2)
- APOA1 (apolipoprotein A1)
- AKR1C3 (aldo-keto reductase family 1 member C3)
- HSD17B1 (hydroxysteroid 17-beta dehydrogenase 1)
- IRS4 (insulin receptor substrate 4)
- SDC3 (syndecan 3)
- APOBEC3B (apolipoprotein B mRNA editing enzyme catalytic subunit 3B)
- GAB1 (GRB2 associated binding protein 1)
- CLEC2A (C-type lectin domain family 2 member A)
- IGF2 (insulin like growth factor 2)
- UGT2B11 (UDP glucuronosyltransferase family 2 member B11)
- SLC35E2B (solute carrier family 35 member E2B)
- UGT2B10 (UDP glucuronosyltransferase family 2 member B10)
- NHERF2 (NHERF family PDZ scaffold protein 2)
- CYTL1 (cytokine like 1)
- GHR (growth hormone receptor)
- GREB1 (growth regulating estrogen receptor binding 1)
- UGT2B15 (UDP glucuronosyltransferase family 2 member B15)
- HIRA (histone cell cycle regulator)
- TRO (trophinin)
- LMNB2 (lamin B2)
- IGFBP2 (insulin like growth factor binding protein 2)
- AQP9 (aquaporin 9)
- CYP11B2 (cytochrome P450 family 11 subfamily B member 2)
- EXOSC4 (exosome component 4)
- INHBA (inhibin subunit beta A)
- POR (cytochrome p450 oxidoreductase)

Set: hyperandrogenism
